Relations of Homo sapiens ZC3H13 in curated interaction databases, through Pathway Commons

ZC3H13 interacts with ALYREF (BioGRID) [PMID 15998806]; ANAPC15 (BioGRID) [PMID 33961781]; ANKRD50 (BioGRID) [PMID 33961781]; ASF1A (BioGRID) [PMID 34079125]; ATG16L1 (BioGRID) [PMID 30196744, 37689310]; BAP1 (BioGRID) [PMID 20805357]; BMI1 (BioGRID) [PMID 24457600]; BRD4 (BioGRID) [PMID 35987950]; CBLL2 (IntAct/BioGRID) [PMID 26186194, 28514442, 33961781]; CBR1 (IntAct/BioGRID) [PMID 26496610]; CBX3 (BioGRID) [PMID 35831314]; CCNC (BioGRID) [PMID 20133760]; CDK19 (BioGRID) [PMID 20133760]; CDK9 (BioGRID) [PMID 20133760]; CENPA (BioGRID) [PMID 15009096]; CHD3 (BioGRID) [PMID 28977666]; CHD8 (IntAct/BioGRID) [PMID 26949739]; CIT (BioGRID) [PMID 31586073]; CLK1 (BioGRID) [PMID 26167880]; CLK3 (IntAct/BioGRID) [PMID 28514442, 33961781]; COL8A1 (BioGRID) [PMID 33961781]; CSNK2A1 (IntAct/BioGRID) [PMID 22113938]; CUL4A (BioGRID) [PMID 35831314]; DDB1 (BioGRID) [PMID 35831314]; DDOST (BioGRID) [PMID 35271311].
ZC3H13 interacts with DDX23 (BioGRID) [PMID 34079125]; DHX38 (BioGRID) [PMID 35831314]; DHX40 (BioGRID) [PMID 34079125]; DHX8 (BioGRID) [PMID 34079125]; DNAJC9 (BioGRID) [PMID 33957083]; DOT1L (BioGRID) [PMID 35850772]; EED (BioGRID) [PMID 37689310]; EHHADH (BioGRID) [PMID 33961781]; EIF4A3 (IntAct/BioGRID) [PMID 23084401]; ESR2 (BioGRID) [PMID 29509190]; EZH1 (BioGRID) [PMID 33961781]; GAGE2D (BioGRID) [PMID 33961781]; GAGE5 (BioGRID) [PMID 33961781]; GAGE8 (BioGRID) [PMID 33961781]; GAN (IntAct/BioGRID) [PMID 26460568, 28514442]; GNL2 (BioGRID) [PMID 33961781]; H4C1 (BioGRID) [PMID 30804502]; H4C11 (BioGRID) [PMID 30804502]; H4C12 (BioGRID) [PMID 30804502]; H4C13 (BioGRID) [PMID 30804502]; H4C14 (BioGRID) [PMID 30804502]; H4C15 (BioGRID) [PMID 30804502]; H4C16 (BioGRID) [PMID 30804502]; H4C2 (BioGRID) [PMID 30804502]; H4C3 (BioGRID) [PMID 30804502].
ZC3H13 interacts with H4C4 (BioGRID) [PMID 30804502]; H4C5 (BioGRID) [PMID 30804502]; H4C6 (BioGRID) [PMID 30804502]; H4C8 (BioGRID) [PMID 30804502]; H4C9 (BioGRID) [PMID 30804502]; HES4 (IntAct) [PMID 20195357]; HNRNPA1 (BioGRID) [PMID 34079125]; HSPA5 (BioGRID) [PMID 35831314]; HSPA8 (BioGRID) [PMID 35831314]; ID1 (IntAct/BioGRID) [PMID 26496610]; IFI27L1 (BioGRID) [PMID 33961781]; IFI6 (BioGRID) [PMID 33961781]; IQCJ-SCHIP1 (BioGRID) [PMID 20195357]; KIF23 (BioGRID) [PMID 35831314]; KIF26B (IntAct/BioGRID) [PMID 26496610]; LINC02910 (BioGRID) [PMID 33961781]; MAGOH (IntAct/BioGRID) [PMID 23084401]; MALL (BioGRID) [PMID 33961781]; MED1 (BioGRID) [PMID 20133760]; MED12 (BioGRID) [PMID 20133760]; MED13 (BioGRID) [PMID 20133760]; MED14 (BioGRID) [PMID 20133760]; MED15 (BioGRID) [PMID 20133760]; MED16 (BioGRID) [PMID 20133760]; MED17 (BioGRID) [PMID 20133760].
ZC3H13 interacts with MED19 (BioGRID) [PMID 20133760]; MED20 (BioGRID) [PMID 20133760]; MED21 (BioGRID) [PMID 20133760]; MED23 (BioGRID) [PMID 20133760]; MED24 (BioGRID) [PMID 20133760]; MED25 (BioGRID) [PMID 20133760]; MED26 (BioGRID) [PMID 20133760]; MED27 (BioGRID) [PMID 20133760]; MED28 (BioGRID) [PMID 20133760]; MED29 (BioGRID) [PMID 20133760]; MED30 (BioGRID) [PMID 20133760]; MED4 (BioGRID) [PMID 20133760]; MED6 (BioGRID) [PMID 20133760]; MED8 (BioGRID) [PMID 20133760]; MED9 (BioGRID) [PMID 20133760]; MEN1 (BioGRID) [PMID 35850772]; METTL14 (IntAct/BioGRID) [PMID 29507755]; METTL3 (IntAct/BioGRID) [PMID 29507755]; MYCN (BioGRID) [PMID 35013218]; MZT1 (IntAct/BioGRID) [PMID 26496610]; NCBP3 (BioGRID) [PMID 34079125]; NLE1 (BioGRID) [PMID 37689310]; NR2C2 (BioGRID) [PMID 30463901]; NUP43 (BioGRID) [PMID 37689310]; NUP93 (BioGRID) [PMID 35831314].
ZC3H13 interacts with OST4 (BioGRID) [PMID 35271311]; PABPC5 (BioGRID) [PMID 33961781]; PDCD11 (IntAct/BioGRID) [PMID 30021884]; PEA15 (BioGRID) [PMID 33961781]; PINK1 (BioGRID) [PMID 31300519]; PLEKHA4 (BioGRID) [PMID 31091453]; POLR2A (BioGRID) [PMID 20133760]; POLR2B (BioGRID) [PMID 20133760]; PPP1CC (BioGRID) [PMID 30344098]; PRMT1 (BioGRID) [PMID 34728620]; PSENEN (BioGRID) [PMID 33961781]; PTGES3 (IntAct/BioGRID) [PMID 30021884]; RAB34 (IntAct/BioGRID) [PMID 30021884]; RAD18 (BioGRID) [PMID 31076518]; RBBP5 (BioGRID) [PMID 37689310]; RING1 (BioGRID) [PMID 35831314]; RNF123 (BioGRID) [PMID 29676528]; RNF40 (BioGRID) [PMID 35271311]; RPL31 (BioGRID) [PMID 34079125]; RSF1 (BioGRID) [PMID 35831314]; RUSF1 (BioGRID) [PMID 33961781]; SAA1 (BioGRID) [PMID 33961781]; SAP18 (BioGRID) [PMID 33961781]; SCHIP1 (IntAct/BioGRID) [PMID 20195357]; SH3BGRL (BioGRID) [PMID 33961781].
ZC3H13 interacts with SHCBP1 (BioGRID) [PMID 35831314]; SIRT7 (BioGRID) [PMID 22586326]; SLITRK2 (BioGRID) [PMID 33961781]; SMARCA5 (BioGRID) [PMID 35831314]; SNRNP40 (BioGRID) [PMID 37689310]; SNRNP70 (BioGRID) [PMID 29802200]; SNX27 (BioGRID) [PMID 34315543]; SRPK2 (BioGRID) [PMID 26167880]; SRRT (BioGRID) [PMID 35831314]; SRSF6 (BioGRID) [PMID 33961781]; SSRP1 (BioGRID) [PMID 35831314]; SUPT16H (BioGRID) [PMID 35831314]; SUZ12 (BioGRID) [PMID 24457600]; TCEAL7 (BioGRID) [PMID 33961781]; TERF2 (BioGRID) [PMID 20811636]; THOC1 (IntAct/BioGRID) [PMID 26496610]; TMEM14B (BioGRID) [PMID 33961781]; TMSB4Y (BioGRID) [PMID 33961781]; TNIP2 (BioGRID) [PMID 27609421]; TRIM67 (BioGRID) [PMID 36215168]; TUBA8 (BioGRID) [PMID 33961781]; U2AF2 (BioGRID) [PMID 26641092]; UBE2O (BioGRID) [PMID 34921745]; UQCR11 (BioGRID) [PMID 33961781]; USP15 (BioGRID) [PMID 22939629].
ZC3H13 interacts with VIRMA (IntAct/BioGRID) [PMID 26344197, 29507755, 35831314]; WBP11 (BioGRID) [PMID 22939629]; WDR11 (BioGRID) [PMID 35831314]; WSB2 (BioGRID) [PMID 37689310]; WTAP (IntAct/BioGRID) [PMID 26344197, 29507755, 35831314]; YWHAG (IntAct/BioGRID) [PMID 28514442, 33961781]; YWHAH (IntAct/BioGRID) [PMID 28514442, 33961781]; YWHAQ (BioGRID) [PMID 15161933]; YWHAZ (IntAct) [PMID 15161933]; ZC3H18 (IntAct/BioGRID) [PMID 28514442, 29298432, 33961781]; ZFP91 (BioGRID) [PMID 35831314]; ZRANB1 (BioGRID) [PMID 35944360].
ZC3H13 is in a complex with BMI1 (CORUM) [PMID 15009096]; CBLL1 (IntAct) [PMID 14681455, 24316715, 29507755]; CBX3 (CORUM) [PMID 15009096]; CBX8 (CORUM) [PMID 15009096]; CENPA (CORUM) [PMID 15009096]; CENPB (CORUM) [PMID 15009096]; CENPC (CORUM) [PMID 15009096]; CENPH (CORUM) [PMID 15009096]; CENPI (CORUM) [PMID 15009096]; CENPK (CORUM) [PMID 15009096]; CENPL (CORUM) [PMID 15009096]; CENPM (CORUM) [PMID 15009096]; CENPO (CORUM) [PMID 15009096]; CENPU (CORUM) [PMID 15009096]; COBLL1 (CORUM) [PMID 15009096]; CUL4A (CORUM) [PMID 15009096]; DDB1 (CORUM) [PMID 15009096]; DHX38 (CORUM) [PMID 15009096]; FBL (CORUM) [PMID 15009096]; HSPA5 (CORUM) [PMID 15009096]; HSPA8 (CORUM) [PMID 15009096]; KIF23 (CORUM) [PMID 15009096]; METTL14 (IntAct) [PMID 14681455, 24316715, 29507755]; METTL3 (IntAct) [PMID 14681455, 24316715, 29507755]; NUP93 (CORUM) [PMID 15009096].
ZC3H13 is in a complex with PLPPR3 (CORUM) [PMID 15009096]; RACGAP1 (CORUM) [PMID 15009096]; RING1 (CORUM) [PMID 15009096]; RNF2 (CORUM) [PMID 15009096]; RSF1 (CORUM) [PMID 15009096]; SHCBP1 (CORUM) [PMID 15009096]; SMARCA5 (CORUM) [PMID 15009096]; SRRT (CORUM) [PMID 15009096]; SSRP1 (CORUM) [PMID 15009096]; SUPT16H (CORUM) [PMID 15009096]; VIRMA (IntAct/CORUM) [PMID 14681455, 15009096, 24316715, 29507755]; WDR11 (CORUM) [PMID 15009096]; WTAP (IntAct/CORUM) [PMID 14681455, 15009096, 24316715, 29507755]; ZFP91 (CORUM) [PMID 15009096].